ATF1 (activating transcription factor 1) (part 3 of 4)
Homo sapiens, TFLink, small- and large-scale evidence

Targets, continued:
C12orf57, JAG2, FGF11, AADAT, IDS, ACTRT3, SULT4A1, ARIH2OS, HNRNPL, ZNF185, SH2D6, CTNNA1, CTBS, SHFL, PDRG1, HBP1, SLC25A39, SREK1IP1, AKAP19, USP44, NBPF1, LGALS8, SLC43A1, ENKUR, KRT19,
TTC31, RND2, HES6, RMDN2, TUT7, NDUFA9, GTF3C4, KLF6, CCM2, NACAD, CCND1, RPS19BP1, QSOX2, PRPS2, ATF7IP2, RRP1B, SYNGAP1, FAR2, CILK1, SCG2, FSD2, NT5M, MRPS9, CSNK2A2, POU2AF3,
BCAT1, ATXN10, LRRC34, HECTD1, GCHFR, FDXACB1, HNRNPH2, CCNH, GTF2E1, TPRA1, DPYSL5, CSNK1E, ZNF704, MARCHF3, SLC22A4, DNMT3B, H2AC6, BCAR1, OGDH, CLCN4, ANKRD1, S100A10, MFSD6, GTF3C5, NXT2,
SCNN1A, CCNYL1, ALDH2, DNASE1, ZNF641, BCDIN3D, TLCD1, AKR1C1, ZFP30, ERLIN2, PGCKA1, PTPN6, UHRF2, CARD8, C1orf50, IKZF4, BMP8B, C19orf47, EVI5, RPL13, IL2RB, RELT, AGPAT3, TBC1D23, DYNC1I2,
PHLDA1, LDLRAD4, RLIG1, IPO7, TSPAN4, GPR137C, CIPC, H2AC21, TH, GGCT, INTS12, COMMD1, HHEX, NAA20, MLLT11, KIF26B, RPSA, OSBP, CLCN6, RAB24, VTN, MOCS3, MTBP, U2SURP, UBR7,
TNXB, SIGLEC14, ALG5, SLC6A13, RPS23, EGR1, PHKA2, SPATA6L, HAUS7, BAG6, HJV, RAB9A, CAP1, SLC11A2, DPY19L1, RNF19B, SMC5, ARSK, PAWR, EPB41L3, TTC39B, EFEMP2, PPP4R4, AGT, LEMD2,
DDHD2, FMNL3, MRPL12, KRABD3, MAVS, GOSR1, ENDOD1, MRM2, BCKDHA, TAF8, MDK, USHBP1, TNFRSF19, TMEM18, GMPPA, CCDC138, ANXA5, USP37, RCN1, DNAJC18, PSMB9, CCDC30, BPGM, ABCA9, LTV1,
GOT1, FAM120B, GNB1L, PYURF, RECQL, XRCC3, NR1H4, ARL4D, COLGALT1, ZBTB32, GPC5, SMYD3, PANK3, CHP2, DNAI2, APRT, GABRB3, RHOT1, PLCL1, SETD4, RNF214, OGN, NME1, SHARPIN, PRDX4,
PALMD, HSPE1, ADCY10, SDSL, S100PBP, WDR43, TOX3, ADAM11, POFUT3, EXD3, RRAGC, NMT2, ZNF79, IRAK2, SIRAL2, NAT10, PITHD1, SSRP1, DLG1, STK10, CCAR1, METTL8, PPME1, SETMAR, ELOVL7,
ZNF875, ZNF721, GALE, VPS33B, C22orf46P, TRAPPC5, DCTN1, RMP64, ATIC, CTU2, METAP1, PIP4P1, FIZ1, RBM45, ETHE1, EHD4, YPEL3, MBLAC1, ARHGAP33, ERFE, CRABP2, FAU, GALM, PINX1, RERGL,
LRMDA, NTAQ1, ZNF521, ANAPC7, MERTK, C8orf44, TROAP, ROMO1, CWF19L2, CDC37, KBTBD6, RAB37, SIAH2, GHDC, MAPK9, FAM76A, PNMA8A, FIBP, SLC25A11, FBXO16, BTBD10, IGF2BP3, CCDC159, AURKC, SSX2IP,
MRFAP1L1, SLC17A5, RNF217, STRA6, FAM13B, TIGD2, TMEM267, RDH10, ADNP2, TFPT, GPD1, CERS4, GNB1, HSD17B6, FCMR, PRPF8, CEP95, PPP1R26, RNF186, AP2A2, PCMTD1, TMEM126B, ZNF74, NOS2, TESMIN,
RNF31, TNFRSF21, ARL17A, ATF4, TMEM141, TRAV8-2, CDC7, YBEY, UBE2L6, PACRG, FBXO6, UBA3, NRM, ANAPC5, OSTM1, ZNF107, PSMD1, CCDC148, FGF21, ARHGAP40, MRPL58, ARMH3, CMC4, MAGOHB, PITPNC1,
ERBB2, ATF6B, GNL1, GPR160, MSL1, RNF25, AP1S1, DVL1, POLK, ZNF718, RND3, E2F8, UGGT1, FKBP9, LENG8, EDEM2, RPE, MFGE8, GPR3, LONRF1, ERAP2, ATP6V1G1, UBIAD1, NAF1, FAM20A,
PCCA, OS9, EVPL, ADAM30, ATP6V1B1, STK11IP, NKIRAS1, MYO18B, ADCY6, DDX41, IL5, VAMP1, TMEM67, MCCC1, ZNF90, PSMD6, SRGAP2, CHDH, TUSC2, RPS11, DDX18, ATXN3, GATA2, TM9SF1, MYORG,
CREB3L4, TRMT6, PLCB1, GMEB2, WDR48, SNU13, LAMB2, BCAP31, GCNT2, MAN2B2, DBR1, APMAP, SDHA, TSPAN32, MRPL11, KIF14, MYO7A, SLC16A6, CD22, ERCC1, GATA4, ACHE, FNTA, HOXC9, PES1,
UNG, RPL12, SLC25A46, FKBP1B, FAM81A, CHD6, GSTO2, ARL11, RPS16, PHTF1, TSACC, TIPE1, SMIM19, FOXN2, PARM1, FDPS, KCNH8, NET1, HAUS1, TRPV3, PDIA3, ASB9, PDHA1, UBE2B, ATG4B,
PLGRKT, IGLV1-40, FAM111B, PITX3, PHETA1, H1-10, GJB1, TCHP, RPL37A, PDGFRB, FRMD4B, NAA10, TBC1D14, ZNF844, SLC35F2, CGNL1, CERT1, PRDX3, SOX12, SPPL2B, CCDC70, CYP4F3, TUBE1, HYCC2, CPNE3,
RPS13, CSRNP2, DYM, SCN1A, CD8A, HPGD, FKBP14, APPL2, CLDN23, NINJ1, PIK3C3, SIPA1L3, RRM2, LRRC14B, KRTAP5-5, CCDC28A, PTPDC1, ZNF121, NECTIN4, NEK4, MRPL48, QSER1, PDE6G, UGT2B7, KLK8,
ZNF326, SERTAD2, ARG1, SLC35A2, EFR3A, WDR35, PRSS50, GNAI3, CXXC5, HIGD1A, CLASP1, INKA2, GIMAP2, RAB11FIP3, ETAA1, ZNF568, RHOT2, LRAT, HECTD3, PEF1, COA8, FH, CHRAC1, FCF1, MCAM,
TBC1D5, ZNF416, SPRING, PPIL4, MAP3K5, DNAI7, FAM222B, LIG4, SLC20A2, KCTD18, A1BG, AGBL3, VPS13D, LSM6, GTF2H5, ITGA2, APLNR, ERF, SCN9A, ZNF117, LRRC8B, ORC3, ATAD3B, STX16-NPEPL1, CRYZ,
MCPH1, STK25, JAK3, ABL1, DHFR, TNFRSF10B, EIF4B, SLC10A4, C1orf115, EDC3, ATG3, HEBP1, ART4, HNRNPK, ZNF10, ZNF211, ISCA2, EN2, SLC2A11, USP42, SMARCA1, MTCP1, CD40, PGK1, EGFL7,
MITF, INTS14, LYRM4, NUDT3, SPCS2, KAAG1, TGM2, HNRNPA2B1, ACOX1, HIP1R, VPS16, KLHDC9, IMPG1, OLFML3, ZC3H12C, CLASP2, LIMD2, RHAG, RPS14, CYP51A1, SRRT, WDPCP, BTN3A2, PCMT1, NEURL4,
BTN2A1, CCDC15, MGA, TMEM14A, RNF2, AKR1A1, TUBG1, ZNRF2, NLRP4, ZNF513, GRK2, RELB, NFATC2, P2RY8, RAB3B, EOLA2, TOLLIP, ZNF778, ALDH3B1, FAM241B, RHBDD2, GADD45GIP1, ACO2, TRNP1, KCNJ8,
PLCG1, SIRT7, ARV1, TRIM40, REPIN1, ZNF12, RIN1, ZNF682, NUDT12, MUC2, ABCG1, SREBF1, PRR14L, BPNT2, GTF3C6, CNOT4, PCDH1, CASP2, NIPSNAP2, FAM114A2, ATP5MJ, SLC26A2, MOSPD2, CD151, CACNG2,
TSPYL2, ADGB, KCND2, ORAI1, RMND1, RPL36A-HNRNPH2, CPE, TBCC, SAMD15, POLR1E, SLC71A2, HEBP2, FAM20B, ENO3, CEP170B, TBC1D7, PMEPA1, EXOSC7, PRKAB1, PPP6R1, CRISPLD1, CST5, CMPK2, MXI1, PUM2,
PROCA1, EPHX1, ALOX5, RCC2, CSPP1, PRR16, CA8, FOXRED2, NAP1L5, CNTRL, TTC13, SYNE1, HCFC1, PRKAR1A, DUSP16, PACS2, UBE2T, POLG, ZZEF1, FLYWCH2, COQ9, ECD, IGFBP1, IRX5, DERL3,
CC2D1A, FAM149B1, ADAT1, NBDY, AQP3, TNFAIP1, DIP2A, AZIN1, HMGA1, NFX1, ANXA4, TRIM8, GRIN1, SLC17A9, MSMP, UBE2F-SCLY, TMEM138, OPRK1, GEMIN2, MACF1, TBX15, PIP5KL1, RNF170, ESS2, TBC1D25,
POLR2J, CACNA1D, CEP104, ANKUB1, RAB25, DNAJA3, ROPN1L, ITPKA, TMC7, INAFM1, RBMXL1, GLT8D1, CAMKK1, DAP3, PBX1, EMC10, WIZ, FADD, MCFD2, IL21R, PLRG1, OBI1, HASPIN, STX1B, RAB7B,
SESN2, ATP2B1, HNRNPD, MAGEH1, RPL3, DENND4B, EBPL, PUS1, DYRK3, TNFSF12, RPL30, CYP17A1, ZSWIM1, PRPF39, VKORC1L1, RDX, SLC25A44, RTL10, FERMT2, ARHGAP11B, TCP1, PIK3R5, CHPT1, SNX18, FGD4,
PIAS1, MAP4K1, IQCC, TRDV3, SAR1B, FPGT, TANGO6, C3orf18, UBASH3B, SELENOT, CFI, ZNF681, SLC35G2, TRAPPC10, NPIPB2, BARHL2, FBXO5, ATP6V1E2, ZNF181, PITRM1, AGMO, SLC38A2, ITGB8, FGF8, ZMYM5,
PELI1, GON4L, P3H4, SDF2, PAK1IP1, USP43, KLHL12, CCDC24, TWF2, RNF115, ZSWIM4, UBE2D2, CDK20, ATP2A2, KLC2, MRPL24, ATPAF1, TRAPPC1, SH2D4B, ANKRD10, NOL9, PABIR3, COMMD4, ZNF829, B3GALT2,
HIF1A, ARPC1B, LMNB2, FBLN1, UBE2I, ZNF33A, DAAM1, C5AR1, GABBR2, APBA3, PGS1, RPL8, PDLIM5, PNRC2, GPAM, RELL1, MEIS1, YIF1A, BTBD3, RFPL2, NALF2, RALGAPA2, DEDD, OTUB2, SCAF4,
TUBB2B, ZFP37, GOLGA8B, PPP1R12B, SAP30L, EIF4ENIF1, TRIM36, MASP1, DSP, PPP1R35, HP1BP3, VCPIP1, FANCI, RPL36A, EIF1AD, C1S, BIRC6, TCF12, RICTOR, TGDS, SYNJ2BP-COX16, COPE, LRRC46, ATP6AP1L, SPCS3,
MC5R, PYROXD1, XPR1, SH3PXD2B, PXDC1, CSF1, AARS1, TMEM218, MIB1, CTCFL, PHF19, MYG1, OGG1, CBX3, C14orf93, RAB11FIP4, CAPS2, SENP3-EIF4A1, NPBWR2, SCAPER, CENPC, TMEM129, FSIP2, CLSTN3, DOCK8,
ZNF75D, SPG7, RFT1, SKIDA1, FANCL, CHST15, ATF6, ZNF563, RPL27A, RNMT, LDHD, ATG2A, SARNP, SRARP, LRFN4, CYBRD1, HSD11B2, NME6, AKR7A2, IL23A, ANAPC4, WDR91, ZBTB33, CRYZL1, TOB1,
SLK, FAM162B, GVQW3, LAMTOR1, FXYD6, ARMC12, FCHO1, REEP5, TMEM263, TRAF4, AP3D1, FOXQ1, LCN8, EEF1AKMT4, THOC5, TNFRSF10D, AP5S1, ALG10, PSMA5, BMP2K, ESPNL, GAA, IFT27, ASB13, BECN1,
TOP6BL, C6orf47, DCPS, LONRF3, SDHD, SLC25A48, HID1, LRRC73, CDIP1, VAMP5, CACNG7, TGIF1, SLC40A1, TRABD2A, MAP7D1, SDAD1, NOC4L, PLD2, HOMER1, PRSS35, RRP9, DMWD, TRERF1, LITAF, NAB1,
DISP2, HAUS8, HARBI1, WDR6, STXBP1, SLC34A1, DMC1, RBM15, PPIL3, TSHR, SLC35A3, CARS2, PDCD5, TJP1, NDEL1, HEXB, MYBPC2, ZNF737, RCN2, DGCR6L, MAZ, SH3GLB2, TOR1A, CTR9, ENDOG,
MAST3, CEP128, PIGN, PPID, ARK2N, PISD, PRDX5, YWHAQ, TMEM108, STAU2, TMEM62, LLGL2, CEPT1, GPR37L1, GBF1, UBQLN4, LTBR, REEP3, SMAD4, PRICKLE3, JPT1, SOWAHC, SLC22A25, GRAMD4, ANXA2,
RTL8C, PHGDH, OSGEPL1, NUAK2, GNAQ, GLO1, GEMIN5, SEC24A, USP15, FN3KRP, TBCA, RUNX3, RABGEF1, DGLUCY, ANKRD33, CTSV, CHCHD1, PCGF1, ZEB1, ERG28, CORO2A, MAPK8IP3, FOXL2NB, DDX59, ZNF569,
PDSS1, ALDH18A1, SMIM14, KBTBD7, EFHD2, ATP8B2, ALG11, ATP5MF, IL17RA, ATAD3A, CLIC3, TARS2, CFAP210, MRPL35, PKP2, AREG, DISP1, HECTD4, DHFR2, ARPC5, MRPL19, MARCKS, STX16, SSBP2, RMND5B,
FMNL2, PNKD, TP53INP2, ACSL6, ZNG1C, LGR5, KIF21A, MTMR10, KPNA6, APOA2, AGTPBP1, AP5B1, ENTREP3, R3HCC1L, PIDD1, PPP2R3C, PDE5A, CSTF1, ASIC4, PRADC1, CRYAB, COG6, PARP1, MDH1B, UPF3B,
IFT20, METTL3, ELF3, MED18, B3GLCT, GPR137, AHSA2P, PAXX, NSUN2, MAPDA, CHD4, USP45, METTL18, NIPA2, CILP, PTK2B, TMEM106B, PCTP, EYS, CASP6, TECPR1, DAPK2, FBXL19, RAD23B, FGFBP3,
CTTN, CYSTM1, TTC9B, DDRGK1, SSNA1, PIN1, EIF2S1, NNMT, CAPZB, MRPS16, SMU1, CMTR1, CHMP6, SMG1, IL17RB, POMGNT1, RNF121, TMEM86B, COL16A1, RXYLT1, OIP5, SKA1, LIN28B, BIN3, MAP2K4,
MSANTD2, SMIM35, TSPAN18, AP3S2, ZFAND2B, PCID2, MRGBP, MAOB, PBX4, POR, PTPRJ, FAM47E, DYNC2I2, AZIN2, USP51, POU2F1, NKIRAS2, PRPF6, ADGRL1, RPS10, TM4SF1, RPS6, ASPNAT, WDR45, HAPLN2,
SAC3D1, GAN, ARAP3, ZNF35, ZNF584, ATP8B4, CR1L, ATG10, RC3H1, PLXND1, BORCS7, SLC18B1, TNRC18, PIK3IP1, SPO11, CLMP, GRIN2D, STX11, C19orf67, RNF167, MTHFS, UQCC6, LSM2, CHCHD6, PTCD2,
C4BPB, FAM184A, KLK12, RASSF8, SNAP25, SLC22A12, TSR1, TRAV3, ZNF398, KMT2C, ABT1, VRK3, AGPAT2, HRCT1, TIGD5, ANKRD34A, ANKRD36C, MAGEB1, MCRS1, ZNF518B, STEAP1B, ZBTB9, NEDD9, MIER3, FHL3,
NUDT17, PDGFRA, PSMC4, SHTN1, SSTR1, MTNAP1, BBIP1, MOB1A, NFATC3, AVL9, CNTN3, ST6GALNAC3, EPS8L2, HBM, EIF2AK1, MTO1, PNKP, CCDC32, SRM, NECAP2, PMPCB, ODF2L, SIX5, GRINA, NECAB2,
ZNF23, PHF6, HM13, SLC29A4, KLHDC10, NSUN3, ZNF547, PIM2, PGRMC2, RFX5, TCFL5, MAPK13, CKS1B, MPND, C19orf12, ALDOC, KCTD7, DDAH1, MVB12B, ACAD10, LIG3, ZNF69, TIMM13, SERPINH1, SDCCAG8,
CPAMD8, PRELID3B, SNX6, GSE1, BTK, FAM86B1, BLK, UBQLN3, VPS26C, CFD, MARCHF5, KICS2, MPHOSPH10, FAM199X, GLB1L3, PRKCG, RAVER2, DSTYK, PDE3B, PLIN1, SLC22A8, INPP5B, CRB2, SMARCA2, SHANK2,
MEX3A, DCPH1, SELENOF, DHCR24, TLE6, SHPK, MC1R, UTP4, TMEM181, SLC25A20, MB, AKAP8L, POP5, HYKK, MIER1, KLHL22, DNAJC24, DLL1, STAU1, KLHDC8A, C2orf81, ASXL2, PTPRG, IPO8, BBS9,
PET100, TJP2, TRDMT1, BICRA, PFKL, TPD52L2, UROS, CHMP7, DYNC2H1, PSORS1C1, PAQR3, SOCS2, SENP1, SYT11, CCDC163, MTCH2, MIF4GD, SYS1, CAMK1, RRP7A, TMEM165, RAPGEF1, NAA60, RCAN3, M6PR,
C1orf35, TRIM54, CC2D1B, FASTKD1, ZNF524, EBP, C11orf71, DIABLO, ZNF761, DLK2, ASXL3, UBR2, HAL, NAPG, FAM53B, DBP, LRRFIP1, CASS4, PURA, MALT1, ACAT2, SGCE, OPN3, XRCC4, GPR158,
UFM1, DNAJC10, ASTE1, ZNF189, TASOR2, UNKL, CA14, JMJD8, CCDC38, CLN6, NAA50, ELOVL1, RGS5, LYVE1, TMEM45A, INSR, IFIT3, MATCAP1, CYC1, IPO11, TRGV1, GET1, H2BC5, RTEL1-TNFRSF6B, ZNF37A,
PRR7, NRROS, ZNF790, PPP3R1, SLC25A16, BORCS8, PIGQ, S1PR5, PYCR2, PMVK, DENND5A, ARMC9, FTCDNL1, RPF2, ENTPD4, SLC4A8, GINS1, HOXD10, DYNC1H1, SCARB1, TPST1, KCNJ11, RPL37, ZMYND8, SBK1,
ANXA7, FLRT3, NCDN, TEKTIP1, SEPTIN1, CEP170, ZNF701, COA4, C19orf53, RPGR, AAK1, ABCC11, ING5, PCMTD2, TMEM14C, UNC13D, ANKRD39, AGPS, RNF6, KDELR1, TULP2, ATOH8, RNF14, ZNRF1, MBL2,
DNAJB6, QNG1, HIRA, ZDHHC3, PPP1R3F, ATP11C, BZW2, RABGAP1L, BCAM, MBD2, PPM1F, TERT, TTC39A, CRISPLD2, KRR1, EXOC8, ACTB, XYLT2, TIMELESS, DCAF17, BTAF1, ARMC2, PEX19, LRP2BP, LRBA,
SETDB2, NPRL3, ZBED5, PCGF5, ADAM29, PFKM, NSD3, NT5E, CERS2, POU3F2, SYF2, DDX1, HLA-F, HS3ST3A1, WFS1, BRD3OS, HROB, PELP1, SYCP2, ABRAXAS2, ALDH9A1, CCDC183, ACTR3C, MLC1, TMEM134,
FLOT1, CCR10, SERF2, ZNF785, OLFML2B, MICU3, STYXL1, PCDHGB4, PIERCE1, MKRN2, LINGO1, FKTN, SPN, LHX3, NME9, PRKAA1, GTF2E2, ARL13B, CCNI, KLF9, HSF2, TMEM131, LINC03040, STAT1, TNF,
SNX5, ARL2, WHRN, AIPL1, ACBD6, BCAS1, PTGS2, MX1, SF3B5, B4GALT5, PCDHA8, RNF185, NFE2, STEEP1, EVL, PAPSS1, GTF2A1, RNF4, ANGEL2, AIRIM, ERAL1, CCNL2, KDM3A, KDELR2, OTUD6B,
WIPI2, XXYLT1, RNH1, TXNDC17, ITGB1, EEF1AKMT2, STC2, IL27RA, EME1, HJURP, ELL3, UPP1, MFSD11, ANG, MARCHF4, MAPKAPK3, NFIX, TRPT1, TBC1D22A, CCNT1, SLC30A1, AKNAD1, MKRN3, SNUPN, WASF3,
CPD, MON1A, ATP5F1C, APOLD1, PTBP3, ZNF292, HIC1, DNTTIP1, NAA35, GDI2, PLCXD2, HPF1, DPP9, IRGQ, AFTPH, LPIN1, AASDHPPT, AP3M1, OFD1, KGD4, LRP3, ATXN7L1, KBTBD3, THSD8, MORC2,
ZNF605, TFDP2, CPA5, RPRD1A, ZBTB45, BCKDK, MAD1L1, ZCWPW2, CEP57L1, CDV3, HAPSTR1, UBE2C, SNAP91, PRLHR, VASN, PHF11, TAF4B, DNAAF1, FNDC11, RAB20, ZNF511-PRAP1, MRPL55, TMEM231, BLMH, EEF1B2,
PIGC, IDH3G, DDX11, IFT74, CEP152, RPA1, TAB1, RPUSD2, RFESD, RAB15, BORCS7-ASMT, TMPRSS11F, CHST2, ZNF615, ACVR2A, CES2, ARHGEF10, CNPY3, RYBP, SGSM1, C11orf98, NMT1, LMBR1L, ELP4, PDCL3,
GANAB, LMCD1, GDA, EZH2, KCNC1, ZSWIM9, ZNF670-ZNF695, SP7, ALG14, RESP18, SNN, QSOX1, BOP1, SOS2, MTMR9, MTRES1, SINHCAF, SPINDOC, EEF1G, ABCC12, CMC1, HPS4, SLC8A2, AK6, PRUNE2,
SLC30A6, MYH7B, SPATA31A6, CYP20A1, ZNF7, SOBP, SRRM3, CITED4, PCDHGB7, LCN12, TMEM253, RPP30, VIRMA, MT1X, ITSN1, FAM177A1, ZBTB1, ZNF791, COG4, BSCL2, FAM135A, DELE1, TRAJ7, CZIB, DDX6,
AP1G1, PLCB4, ZNF85, FANCM, ABL2, EEF1E1, MTFR2, DDX53, NLRP11, CCDC50, TMEM272, TCN2, TLCD2, RGS4, DTX3L, CHEK2, ST3GAL2, SNTB2, C1orf53, UBE2W, CST9, LRIG3, GDAP1, COX4I1, POLB,
BTRC, QTRT1, EPHA1, SEC23IP, ABHD18, KYNU, SAMD11, PDPR, ZBBX, FAM221B, CNOT12, GCSH, FAM111A, WDR83OS, CREB3L3, KCNMB4, TMEM52, GSN, ZC2HC1A, SLC19A2, RAB40C, C3orf52, TBX2, ZKSCAN8, CEBPZOS,
WASHC3, SNRPD2, PEAK1, TMEM222, ITFG1, PKD1, ZNF503, THAP7, PFKFB1, KATNB1, AP2A1, TRIP11, TBC1D13, MRPS18B, CNRIP1, TOB2, KRCC1, CIMIP6, EFCAB12, EID2B, LMOD1, CNTLN, TREML2, GMPR2, CEP78,
ACACA, ALPK2, RAB35, THAP3, METTL21A, DAZAP1, CDHR4, RPS6KA5, RAB43, MIP, VSTM2L, INAVA, FAM133B, H2BC15, BAG4, MBD5, DUXB, RPL22L1, ZEB2, RIPK4, C9orf78, CHAC2, TAF6L, PCSK4, FAAP100,
TENT5A, DNAAF4, CCDC83, EFNA1, TMEM191B, PRPF40B, ADAR, MLH1, TMEM214, KLF4, PSME2, ZNF860, KIF27, MIS18BP1, PHIP, NSUN5, TLE4, ESPL1, PARD3B, SHH, EIF3K, ZFP92, CKAP2L, GULP1, SMC1A,
MSANTD4, SAFB2, DPF3, TSPAN3, SLC7A6, REV3L, CEMIP, CCL25, RAP1GDS1, RBM8A, ELOVL3, GNG4, NR3C2, HIVEP2, LRATD2, PARK7, FUBP3, KIAA1191, FBXO7, CTSZ, ENY2, KDM6A, ALOXE3, PIR, MTIF3,
TXLNG, THAP12, ANKRD42, ZFY, ARID1A, ST3GAL1, C19orf38, ZNF214, NEIL2, C14orf180, ATP5MK, CD300LG, RAB11A, SEPSECS, UNC13B, CPVL, HTATSF1, PSMB2, TRAPPC14, COG7, NRSN2, PEX26, OPRL1, ACSL3, CCDC80,
GSTA4, RBM47, TRAV8-6, TLK2, DPYSL4, CEP162, PTPN23, PAX9, NDUFAF8, PPP1CC, OSTC, TMED5, SAP130, GABPA, RAD21, GTPBP8, NUFIP2, ZNF511, TMEM117, LRRFIP2, MTERF1, PPM1A, GHR, BIVM-ERCC5, XAF1,
POU6F1, INHA, ERCC6L2, DTD1, CTDSP2, TSPAN17, FGFR4, SLC1A4, PTBP1, TK1, RCOR2, CNEP1R1, SERPINA1, FOXO1, AXDND1, MRTO4, SLCO2B1, SLC66A1, SUCLA2, RAI1, SYCP2L, REP15, CCL15-CCL14, OTUD4, MRPL49,
SCN2A, YBX3, PCNP, EOLA1, APOA5, MRPL54, PSAP, NGRN, MAP3K13, EID1, PKP3, LPAR6, GPX2, SERPINE2, SASH1, HOXA9, ZNF296, CPTP, RAB6A, GJA4, KLRG1, TRAPPC6B, SYN1, CEP295, FNDC3B,
RBM4B, NME3, FARS2, DNAJC21, TMEM131L, USP24, TMEM167A, C1orf54, KIAA1217, SYNM, MRPL1, LARP1B, NR1H2, CLDN15, L3HYPDH, GSKIP, ARHGAP44, SUOX, CTBP1, PRORP, LIPT1, ZFC3H1, LENG1, CD72, CREBZF,
TTLL5, SNRPB, SNAI1, SPRED1, RBM4, PSMD9, WNT5B, SHLD1, STRN3, HES4, SEC24C, MSH2, CRBN, SELENOW, DOK7, AP4E1, HACD2, CHD9, ZBTB7B, CYB5D2, RUNDC3A, TOMM40, ZNF630, EPHB3, IGF2R,
SCNN1D, GRPEL1, IQCB1, NFKB2, TMEM160, UHRF1, GPX3, CD274, MAX, HMG20B, CHMP5, MUTYH, NMUR1, GPR39, DGKE, ANGPTL4, ZNF345, SEL1L2, MT-CO1, BEND6, PEX12, TUBGCP3, CRYM, SLC4A2, LRR1,
ZNF488, DROSHA, ZNF846, UBE2D1, APPBP2, CA2, EIF6, GRIPAP1, ANGEL1, CARD16, KCNG1, KDM8, TLE5, OR4K5, UBE2H, PROX1, DIPK1B, VPS41, NINL, MSI2, ASL, FGD2, NCAPD3, PGAM1, DUSP7,
TBP, TBC1D12, DTD2, ACAP1, HTD2, USP20, YIPF3, ZFTA, SH3TC1, ZFP82, TTC28, IL12B, RUSF1, TGM5, PPCDC, SPC24, ENTPD6, P4HA2, EXOC5, RPS4Y1, FBXL2, CPEB2, CYP11A1, ADIPOR1, S100A2,
RARB, USP18, SEC14L1, PCNX4, ANTKMT, KIF9, WARS1, MYO5C, SHISA5, ETNK1, CEP112, ZIK1, VPS53, TRIQK, BAIAP3, SMAD6, C3AR1, GNG10, ZNF646, SSC5D, YY1, FBXL18, SAFB, KLHL24, HBS1L,
DOCK2, KCNAB2, SERP1, SYT5, CUL2, PPARA, SUMO3, POLR3H, AP2S1, MMP15, ALKBH6, MATN3, CPT1B, AK7, ZNF773, TOMM6, UBXN11, AGPAT1, MMS19, HIVEP3, ITGAL, PAH, TRGV8, NUB1, CA11,
CLSTN1, BLM, VPS33A, CBS, LRRC56, C19orf81, ADPRS, CRIPT, KNG1, MSH5, VAMP2, SMG7, FASN, NEK2, ZNF654, CDC45, RFX3, CAPRIN1, RNASEH2A, TMEM25, PRKACA, S100Z, PEG3, TBL1X, CRAMP1,
IFITM2, NPEPPS, SELPLG, SLC9A2, PSD, TADA3, DOK1, OPLAH, EIF4EBP2, C7orf57, STK3, VIL1, LYRM7, NPM2, ZNF843, COX5A, ACOT2, FAM234A, POP4, ZNF286A, ICAM3, FAABTP, ABAT, MRPL40, XYLB,
BSN, MYO1A, TAL1, PDP2, ALDH1L1, ZMAT3, ATP11B, HOOK1, TSPAN7, VNN1, MICB, SDC1, ZDHHC20, SLC14A2, DCK, KANK2, WASHC4, TMEM116, DUSP5, KCNMB3, NAT9, RAB3IL1, COQ2, TASOR, H1-2,
ZNF215, RILP, DGKH, TUBA1C, ZNF839, ENO1, PHLDA2, EIF2B1, TAPT1, RHPN1, E4F1, RAB42, LIN7B, COL22A1, CCNT2, DPY19L3, PDLIM2, MYL12A, TCEAL7, ZNF623, TBC1D15, SERPINB6, ZNF684, IZUMO1, HSD17B12,
MTFR1L, BORCS5, ATP6V0E2, SH2B2, ZFP36L1, CLK1, INPP5A, SAT1, LRRC58, CLDN19, RAB3IP, NNT, ARHGAP11A, CLDND2, RNASEH2B, BAG1, STMP1, FAM161B, PDE4DIP, GAS7, HSPA5, CEP41, TRIM3, DHX36, B4GALT3,
CHRNA2, CSNK1G2, GPR17, FBXL15, AKR1D1, COQ7, DDX17, KLC4, GCKR, SLCO4C1, MPV17L2, MARK3, FGF17, B4GALT4, ORC4, PPP1R42, THUMPD2, HIP1, TRAP1, MYO18A, BMP8A, ZNF589, CYTH4, DYNC1LI1, NR1D2,
PNPLA8, GCC2, PNRC1, SEC22B, PAIP2B, LRRC74B, ABCD3, DPEP1, MNT, NBPF3, PRMT9, MBNL2, NREP, TNFRSF8, TRMT10C, TMED1, ACADVL, RFC5, RRP12, CHIC2, FEZF1, RPL28, LHX1, CDS1, ESR2,
INAFM2, ANGPTL1, CCDC85C, TYW1B, FTO, PRKCD, NDUFAB1, KHDRBS1, VKORC1, ZNF382, SCUBE2, NR1H3, FBXO28, GSAP, EEF1A1, ZNF285, DESI1, RIPOR1, KAT2A, TMEM86A, STMN4, SCYL1, ZNF202, CDK2AP2, CTBP2,
SELENOO, RBM3, HLCS, CNN2, IL11RA, SYCN, SMG8, PRKAB2, CIAO2A, RGPD8, BHMT, SNAPC2, ACADM, VPS51, AKIRIN1, GFI1, PRPSAP2, N4BP1, EIF2B5, AK2, PDE4D, RHEB, DRC5, UBE2D4, STARD13,
AKAP8, TTC19, MBD6, CCDC69, ZNF566, SEPTIN8, DNAI3, AGL, ZNF407, FUOM, SOAT2, ZNF3, DCHS2, AGPAT5, SOCS6, SNTG1, PMPCA, SDR42E1, ZNF14, SLC24A1, PCDH9, HCAR3, ZNF205, SLC25A3, COPS7B,
TARBP2, TMEM42, USF3, CCDC42, HUS1B, MRPS17, SF3B2, LYSMD2, NRIP3, ACSL1, ST3GAL3, DCAF4L2, BBS7, SELENON, AMFR, KIN, EMC4, MGAT1, SPRY1, PLLP, CEP126, SBDS, RNF212, ZNF580, PLCB3,
MAP1S, MED25, LCA5, PPP1R16B, CIAPIN1, AKR1C2, PCSK5, NFYA, CRTAP, CEP72, LPGAT1, SYT3, RPIA, ADAP2, CDK1, TMEM250, CALCOCO1, TRIM37, ADNP, CSH2, FLNB, MORN4, ALKBH5, ELOF1, RPS6KA3,
PRRT1B, SLC25A19, KMT5C, ARLN, DISC1, LRRC3, GOLGA5, RPL14, TCN1, CENPF, SF3B1, MGRN1, MARK4, EP400P1, DALRD3, ADAM8, IDUA, DOCK7, SNX17, AZGP1, CFAP299, ADGRE3, DHX30, ADRA1A, AMPD2,
ACLY, AKT1S1, SNW1, H2AZ1, PXYLP1, SCRT1, ZDHHC24, DHX57, JUN, ZNF501, ZNF419, CDC42BPB, CEP57, SLC13A2, SPHK2, SURF2, ZNRF3, PXN, RHOA, RBFA, DRC7, CNOT2, FBXO41, FAM219A, ESCO1,
HESX1, PPA1, SLC51B, TAS1R1, ARFRP1, SZRD1, GRAMD1A, TBX3, MAPK6, B9D1, HELLS, HSD17B2, ADAM22, SLC31A1, ENSA, ANKIB1, GOLT1A, ERVK3-1, ZNF48, ZFYVE28, APLF, ZNF443, DNAAF8, TMEM164, DNM1,
PPHLN1, CARD14, PMEL, EVC2, DHX29, MCTP1, TMBIM6, SPMIP6, DCLRE1A, PRR5, NCOR1, DCAF15, DNAJC2, ERO1B, CBX6, MTHFD2, SPTB, ITPKC, HMGCLL1, PIAS3, GPATCH2L, KXD1, KLF13, FBXL14, IGLV9-49,
GPSM3, DNASE1L1, GPATCH11, NT5DC1, VMAC, PICALM, CAV1, RPS24, PTPN21, CATSPERD, CFAP298-TCP10L, RBAK-RBAKDN, IBA57, HAMP, SPRR2A, HEY1, VANGL2, KIF11, CHN2, GTF3A, KPNA3, SNRNP70, SERPINA12, MYCBP, KHNYN,
SLC25A12, PLK2, SMARCE1, PHLDB3, NEMF, WDR70, RBBP5, DDN, ASGR1, PRUNE1, TRAF2, SPATA24, PCYOX1, PPP1R1B, DCAKD, AMD1, SMAD5, EVA1A, CACNB3, STX1A, CACNB1, ARF6, MAP3K8, TMCC1, KLHL6,
ZNF337, CHTOP, USP48, RNF181, OTX1, UQCC4, SPRYD4, TRIM74, KIF5B, GTPBP1, NRXN1, TCF19, USP22, B3GNT3, AURKA, STIM1, EFNA3, ELAVL3, TMEM120A, CAB39L, TICAM1, SLC49A4, RBM17, FASTKD4, POLA2,
CHRNB2, HPN, HSPB8, FN1, SNRPC, SLC7A1, MYOM1, FOXP2, TMEM139, SLC27A2, RALB, CBLL1, SIX1, MRPS12, CCDC71, LETM2, SPSB2, UTP3, ZNF879, LCLAT1, MCF2L2, PRX, RFNG, RHEX, DOC2B,
PLPPR1, SMIM29, EML4, SYNPO2, CATSPERG, NEDD8, MTRR, TLN1, EMC6, NDUFB6, SLC1A7, CSTB, TMEM184B, UCP1, GDF1, FXYD7, APEX2, HDDC2, IFT140, BEX3, ZNF613, DENR, ZSCAN16, SARS1, NUDC,
ZNF66, POU3F1, SOAT1, BMP1, KCTD11, KIAA1614, UNC93B1, REPS2, CD3G, SGTA, APOC1, LMO7, ZBTB41, POLG2, MED13, SLC5A5, MTERF4, SNRNP48, WRAP53, MMS22L, MIR9-1HG, DESI2, SFI1, FBXL12, KCTD3,
LRTOMT, GLRA1, RNF111, ABTB1, ADORA2A, ZP3, TYRO3, ZDHHC2, PWWP3A, YARS1, RAB2A, ZNF850, COX15, ULK4, KIF15, GAB3, PSENEN, SOFU1, ZNF660, FAH, RAB8A, ULBP2, ZFYVE27, SLC23A1, PYGB,
MT-ND4, IWS1, RNPEP, MBNL3, HLA-DMA, MFSD2A, GREB1, FGA, NUSAP1, SNX8, FUBP1, COQ8A, TAFAZZIN, PBDC1, EGLN3, EIF2S3, COPA, CCNY, SNRPF, CCN2, PPP1R14A, PTS, HPCAL1, UBXN7, ALOX12,
SLC4A1AP, ODAD3, ZNF8, CCDC87, NDC80, TMEM186, DPYSL2, NEK6, GLRX3, GCFC2, ESYT1, MMRN1, TBK1, NUP35, B3GNT5, IFIH1, PKIG, TSR3, IRS2, CA5A, SPEN, LSM11, MXRA7, FCAMR, CKLF-CMTM1,
PNPLA7, BST2, RAD54B, KLF15, APBA1, CEP20, ARPP19, L1CAM, ZNF804B, TUFT1, SRPK2, POLR3D, MLLT1, SYS1-DBNDD2, DCAF7, USP46, IGDCC4, YTHDF1, ITGAX, PPP6R3, CCL15, ADORA2B, SRP68, ARF3, RNASEK-C17orf49,
KIF16B, CCDC12, SPTBN2, CYB5R5, ITGB2, TIPARP, TMF1, RPS8, STYK1, STKLD1, COX18, C2orf15, ZFAND4, PAM16, NCEH1, JKAMP, SMARCC1, PCDHB11, CACYBP, OTUD7B, PCYT2, TRIM45, GPLD1, NR0B2, CABLES1,
ITGA3, SIRT4, SSBP1, ZNF317, ISG20, DGKK, ZNF530, CCDC150, HAGH, DSCR8, GFM2, BCL2L2, CCDC187, MRPS33, CORO1A, GUCD1, SPIN2B, ZFP41, NDUFS3, SECISBP2L, NEDD8-MDP1, CCNA2, FAM241A, NOCT, POPDC2,
RGS2, USP11, RAB3A, TSNAXIP1, LOC102724159, ACTR8, ZNF70, MCTS1, NDUFB7, DIS3L2, CECR2, MRPL44, DOK4, ERCC2, OSBPL3, GID4, ADRA1D, CERS5, TTC27, PIP5K1A, ATP2B3, ACOT11, ZNF800, ITPR1, POFUT4,
TRAV2, SIK2, PHF13, GRIFIN, RER1, C2orf68, NUDCD2, DDIAS, ATP7A, NSFL1C, EXOC4, KLF10, CTTNBP2NL, SGIP1, CHCHD5, PCED1A, UBL5, ZNF175, LRCH4, ERCC3, PCSK1N, TFF1, ZNF638, TRIM32, ATL3,
MAGT1, MTX3, COL23A1, RALA, KNOP1, EXOSC4, SPAG5, SNAI3, TAF6, CCDC88A, RNPEPL1, HSPE1-MOB4, NEK11, ACY3, TMEM135, FIBCD1, RWDD2A, KLF2, CCDC174, CCDC89, STXBP3, KLF3, CSF1R, RAB40B, SCRT2,
CD70, ATAD1, XPA, FMO4, ABLIM2, SRGN, EP400, TBC1D10C, MYSM1, HEATR1, PRDX2, RPLP1, ANTXR2, PPP1R14B, BATF3, TMEM145, BAP18, CCNL1, ZBTB21, TRMT44, PRPF31, BYSL, PHOSPHO2, CERS1, RIBC1,
HHAT, ACADSB, JUND, IFNLR1, TTC1, PPIH, LONP1, FGF18, SLC4A3, MLXIPL, PLIN3, PANX1, NXPH4, DNAJB4, IFT54, MRPL57, TEX19, ZNF626, HVCN1, MAFK, IFT43, ADGRB3, STAG3, PGP, SCOC,
BANF1, TOMM7, MKLN1, PUS3, SMIM31, FIGNL1, IRF2BP2, PRR14, ARHGDIA, SLC12A9, LRRC45, RNF138, GNG7, ICA1, BNIP1, FOSB, OGA, ATP5MG, RASGRP2, SIAH1, VASP, RNF145, RNF223, VANGL1, PTPN18,
GBA1, ACD, GATB, TRIP6, PPFIBP1, RLF, INIP, TFAP4, OXCT1, ELP5, AGO4, PRKD3, SMIM5, FBXO24, RPH3A, S1PR4, SSH2, TRIM29, HLX, MIEN1, FUT5, FGD3, GTPBP4, RIC8A, EEIG2,
TUBA4B, MAD2L1, ZFP91, MTREX, FAM13A, NKTR, HMGB3, FBXO17, AGPAT4, FUCA1, ACTA2, CCDC68, GGA1, IL33R, RBM10, RAD51AP2, LIMA1, NELFCD, PEBP1, RPS26, AFF1, LEO1, RSL1D1, RPL38, FBXO22,
GMPPB, DEPDC4, CFAP97D1, UTP20, FKRP, ACSM4, ABLIM3, SLC25A35, OSCAR, NECTIN2, ING1, PTCH2, C19orf33, HOXB3, RNF34, C3orf86P, ZBTB34, CCDC121, SOCS1, NAT2, GALP, TMPO, SANBR, TIGIT, MBD1,
DYNLL2, ZBTB2, CFAP99, UTRN, TAF9, TMEM237, XRCC2, PSMA6, WDR24, ADCY7, CDC25A, RD3L, COLEC11, KANK3, TRIM69, HPX, PFKFB4, ZNF610, CYLD, PTP4A2, PPDPF, TUBB4B, ABCB6, SNRK, SPOPL,
MYCN, PPIP5K2, NDFIP2, MSH6, ASB4, RPL23, HEXIM1, C19orf73, GTF3C3, WFDC3, TRIM56, ISL2, SEC11A, MET, JUP, NOP56, TSGA10, FGD6, B4GALT1, MROH1, TIMM9, TSLIG3B, TACO1, KLF16, C10orf90,
DHPS, FSBP, HABP4, CREBRF, HOXC6, APC, RPL15, BCL2L13, DTNBP1, CORO1C, SERPINF1, SQSTM1, CKAP2, TREH, SEZ6, CAPN7, PXMP2, ASIC1, SPA17, CYP2R1, ARHGAP1, ZNF91, CBX7, ABCE1, KLHL36,
PCBP4, TMEM35B, CREBBP, GABARAPL1, UNC79, PKLR, DCTN5, PHF12, RPP38, PRKRA, CLN5, NPHP3, EXOC3L1, TRMU, MRPL16, RAB1A, NEXN, LRRC59, DUSP4, HMGB2, TPRN, PLOD3, HSCB, PTRHD1, SH3BGRL,
EDN1, SNPH, RGL2, MYO1F, RWDD3, CCIN, CNN3, PLK1, SLC7A7, SUN3, FAM204A, RIMOC1, SKIC8, KCNT2, GTF3C2, TBC1D10A, GPATCH3, NDUFC2, LYL1, NCAPG2, SLC35D4, WRNIP1, AIG1, ARNT, PIGF,
ATF5, C1orf141, ULBP1, CALR, MRPS28, TGFB3, NUDT21, SLC9C2, VAT1, DYNC2I1, BOLA1, MAFF, ANKRD45, IGSF8, ENOSF1, NUDT4, CEP97, UVRAG, AJUBA, VPS4A, EBAG9, KLHDC1, SCAI, PLAC9, ADRA2A,
ADRA2B, SCAMP4, MAN1C1, HBQ1, ITIH1, SLC25A23, SEMA4B, SAA4, ATF7-NPFF, PON3, SMARCAL1, STOX1, ENTPD5, REXO4, KANSL1L, H2BC3, CANT1, MEIS2, ANAPC10, SHOC1, FGF2, ZC3H4, CHST14, TFDP1, HSPA4L,
GPR156, SF3B4, BMAL2, ADI1, GCLC, DARS1, MUL1, BARHL1, PTBP2, IQSEC1, VSIG10, PCDHA7, NFIB, SERPINE1, MARCHF7, PSMG1, ATXN1L, PIGB, PIGT, DEPDC1B, RNF227, HAGHL, DYSF, ATP1A1, POLR1G,
ABCC2, KLHL27, GORASP2, DLD, PIK3R3, C22orf31, KYAT3, MMD, ASCC1, VTI1A, MRPL30, GTF2I, KEL, PLPP7, NCKAP1L, MCM8, PLK3, ASCC2, MRC2, ZCCHC10, OSBPL10, GK, MICOS10-NBL1, AAMDC, KDM5C,
ATXN7L2, FNDC5, PINLYP, MYH9, CCT6A, PLAT, ZNF300, ADSS1, QPCT, GMFG, TMEM39B, FKBPL, RAI14, SNX11, CFAP144, ELOB, RNF157, NF2, NOC3L, HAUS5, LMNB1, PIK3CG, VPS26A, DSCC1, LBR,
BRD3, ZNF343, LRRC37B, UBE2Q1, ATF7, ZBTB8A, KRTCAP3, THAP9, LRP11, MAN1A2, PTGES, CELF4, PKN1, HMGN5, VPS18, ACTN2, ITGB3, PPP1R3B, CCNP, PFKFB2, STX17, TNPO2, DHX8, NTAN1, SAYSD1
